acyl-CoA dehydrogenase 9 deficiency
Homo sapiens, GenCC gene-disease validity submissions

Identifier: MONDO:0012624

Genes (1):
- ACAD9 (acyl-CoA dehydrogenase family member 9): definitive (autosomal recessive, ClinGen) PMID:12359260 PMID:16020546; strong (autosomal recessive, Labcorp Genetics (formerly Invitae)) PMID:21057504 PMID:22499348; supportive (autosomal recessive, Orphanet) PMID:17564966; definitive (autosomal recessive, G2P) PMID:17564966 PMID:21057504; 2 more
